# external sensory organ precursor cell IIb

Organism: Drosophila melanogaster
Source: Alliance of Genome Resources curated wild-type expression

Second-order precursor cell that develops from an external sensory organ precursor cell I. In the microchaete lineage, it divides to give rise to the thecogen cell and the neuron of an external sensory organ (Gho et al., 1999; Hartenstein and Posakony, 1989). In the development of antennal olfactory sensilla, it produces two daughters, pNa and pNb, which each divide asymmetrically to produce up to four types of olfactory neuron per sensillum (Endo et al., 2012; Chai et al., 2019).

Genes expressed here (9):
- mir-279 (mir-279 stem loop): (prepupal stage P3, in situ reporter) PMID:22049409
- nerfin-1 (nervous fingers 1): (embryonic stage 11, RNA in situ) PMID:11025227; (embryonic stage 12, RNA in situ) PMID:11025227; 2 more
- Rfx (Rfx): (embryonic stage 12, RNA in situ) PMID:10767550
- pros (prospero): (embryonic stage 11, immunohistochemistry) PMID:15147761; (embryonic stage 13, immunohistochemistry) PMID:15147761; 4 more
- svp (seven up): (pupal stage P5(ii), in situ reporter) PMID:12606283
- sens (senseless): (embryonic stage 12, RNA in situ) PMID:10975525; (embryonic stage 11, RNA in situ) PMID:10975525
- neur (neuralized): (pupal stage P5(ii), in situ reporter) PMID:12606283
- insv (insensitive): (pupal stage, immunohistochemistry) PMID:21765394
- Su(H) (Suppressor of Hairless): (pupal stage, western) PMID:8674407

Identifier: FBbt:00005167
Synonyms: pIIb; SOPIIb
Parent terms: is a external sensory organ precursor cell
